Set: Reynolds syndrome
Species: Homo sapiens
Database: Enrichr library Rare Diseases GeneRIF ARCHS4 Predictions
Set type: genes associated with a disease
Resource: https://www.ncbi.nlm.nih.gov/gene/about-generif

Genes (200):
ABCA6 ABCA8 ABCB11 ABLIM3 ACACB ACO1 ACSM5 ADCY6 ADH1A ADH1B ADH4 ADIPOQ ADIPOR2 AFM AGPAT2 AGXT AKR1C4 ALDH1L1 ALDH2 ALDH4A1 ANGPTL2 ANGPTL3 ANO6 AOC3 AOX1
APCS AQP7 ARG1 ARHGAP35 ARHGEF12 ATP2A2 ATRN BAAT BCL2L2 BHMT2 BOK C14orf180 C1R C1S C3 C3P1 C4B C4BPA C6 C6orf89 C8A C8B C9 CAST CAV2
CD151 CDC42BPB CES1 CFH CFHR1 CFHR2 CFHR3 CFHR4 CFHR5 CHRDL1 CIDEC CNOT12 CPB2 CTIF CTNND1 CYBRD1 CYP2C8 CYP2C9 CYP2E1 CYP4A11 DAB2IP DDR2 DGAT2 DPT DPYS
ECHDC2 ECM2 EHD2 EPAS1 EPHX1 ESYT2 F13B F9 FBLN2 FMO2 FMO3 FZD4 GHR GLYAT GPAM GPD1 GPIHBP1 GPT GSN GYS2 H6PD HAO1 HDLBP HP HPR
HPX HSD17B6 INF2 ITGA7 ITIH1 ITIH4 KANK2 KCNIP2 KIF13A KIF1C KLF9 KNG1 LAMA2 LAMB2 LDHD LIMS2 LIPE LPL LRP1 MAOA MAOB MAP3K6 MAP4 MAT1A MBL2
MFN2 MGAT4B MPRIP MTARC2 MTND4P20 MYO1B MYO1C NDST1 NEURL1B NFE2L1 NFIC NHERF2 NUCB1 OAF ORM1 ORM2 OTC PAH PALM2AKAP2 PALMD PARVA PC PCK1 PCOLCE2 PDGFRB
PHLDB1 PLG PLIN1 PLIN4 PNPLA2 PON1 PROS1 PTPRM RAPGEF3 RARRES2 RETSAT RP4-608O15.3 RP5-966M1.6 RRBP1 SAA1 SASH1 SEC16B SEMA3G SERPINC1 SERPING1 SETD7 SH3D19 SH3PXD2A SIK2 SLC22A1
SLC25A47 SLC2A2 SLCO1B1 SMOC2 SNX33 SOD3 SORBS1 SPTBN1 SYNPO TDO2 TMBIM1 TMT1A TNS1 TNS2 TNXB TRARG1 TSKU TSPAN9 UGT1A4 UGT2B4 UGT2B7 UROC1 VPS13D ZC3H7B ZCCHC24
